Set: Detrusor And Sphincter Dyssynergia
Species: Homo sapiens
Database: Harmonizome dataset DisGeNET Gene-Disease Associations
Link: https://www.disgenet.org/browser/0/1/0/C0341747
Set type: disease
Association: gene-disease associations curated from genetic association studies
Measurement: genetic association by data aggregation from genome-wide association and other genetic association studies

Genes (12):
- AADAT (aminoadipate aminotransferase)
- BDNF (brain derived neurotrophic factor)
- CUX1 (cut like homeobox 1)
- FARS2 (phenylalanyl-tRNA synthetase 2, mitochondrial)
- HCLS1 (hematopoietic cell-specific Lyn substrate 1)
- IL2RB (interleukin 2 receptor subunit beta)
- KHSRP (KH-type splicing regulatory protein)
- MCC (MCC regulator of Wnt signaling pathway)
- PSIP1 (PC4 and SRSF1 interacting protein 1)
- SIGLEC7 (sialic acid binding Ig like lectin 7)
- TCF3 (transcription factor 3)
- TNFRSF1B (TNF receptor superfamily member 1B)
